# Hennekam syndrome

Organism: Drosophila melanogaster
Source: Alliance of Genome Resources disease annotations
Evidence codes: IEA electronic annotation

A lymphatic system disease characterized by he presence of intestinal lymphangiectasia, mental retardation, and characteristic facial anomalies. It is inherited in an autosomal recessive pattern. Most individuals with Hennekam syndrome have characteristic facial abnormalities, such as a flat face with accompanying puffy eyelids and hypertelorism; the nasal bridge is typically flat and the ears are typically small. Congenital extremity and genital lymphedema is present in most patients.

Associated genes (2):
- stl (stall): implicated via orthology, IEA based on ADAMTS3 (Hsa)
- ft (fat): implicated via orthology, IEA based on FAT4 (Hsa)

Identifier: DOID:0060366
Synonyms: generalized lymphatic dysplasia; Hennekam Lymphangiectasia Lymphedema Syndrome; Lymphangiectasies and lymphedema Hennekam type; lymphedema-lymphangiectasia-intellectual disability syndrome; lymphedem-lymphangiectasia-intellectual disability syndrome
Parent terms: is a syndrome; is a lymphedema; is a lymphatic system disease; is a Intestinal Lymphangiectasis; is a Craniofacial Abnormalities
